Organism: Homo sapiens
Source: Harmonizome dataset CTD Gene-Disease Associations
Set type: disease
Association: gene-disease associations by manual literature curation
Measurement: association by literature curation

Genes (2410):
N4BP2L2, SKIL, RGS1, GADD45B, ZNF331, IL1A, IL1B, SOD2, ERCC2, SCD, HSPA1B, PRSS8, TNF, TRAPPC10, RFX3, CCL20, RUFY3, USO1, CD83, PIAS1, GSTO1, PFKFB3, NR4A2, NDUFB8, PTGS2,
ZFAND6, MMP26, MMP21, MTHFR, TAF1D, SRP68, USP13, MINPP1, TRA2A, FGFR2, CXCL3, CXCL2, TNFAIP6, CCL3L3, KCNJ2, OGG1, GJB3, CCL4, GSTM1, ATXN7, SOX18, IER3, CCRL2, PTX3, ALOX12,
GOLGA4, IFNA2, AKAP9, PTEN, CD44, IL6, SSBP1, ID2, IL1R1, IL1RN, SFPQ, UBE2E1, KL, TNIK, ZNF267, PELI1, PDE4B, CASP3, BCL2, BAX, CDKN1A, TP53, CAT, CXCL8, PARP1,
FAS, RELA, TGFB1, VEGFA, JUN, MAPK1, BCL2L1, MAPK3, CCL2, FOS, BIRC5, GSTP1, IL4, NOS2, MYC, EGR1, CCNB1, ABCC1, CCND1, CYP3A4, MMP9, CDKN1B, AKT1, SERPINE1, CASP9,
NFKBIA, CASP8, HMOX1, DDIT3, SOD1, IFNG, ABCB1, GADD45A, CDK2, ERBB2, NFKB1, IGFBP3, CYCS, CDK1, PCNA, NR3C1, TNFRSF10B, S100A8, PLAT, H2AX, GDF15, MMP2, FGF2, NFE2L2, GSR,
CFLAR, CEBPB, MDM2, BAK1, VCAM1, HSPB1, TIMP1, PPARG, CXCR4, ABCC3, CCNE1, MAPK8, CCNA2, SERPINB2, IL10, CD14, IGF1R, TXNRD1, CCND3, S100A9, GSK3B, DUSP1, EGFR, MAPK14, HSPA8,
RB1, TNFSF10, CASP6, F3, CCND2, MCL1, BIRC3, CTNNB1, CSF2, EDNRB, HSPA1A, MPO, CASP7, ACTA2, BID, RAD51, CCL3, IFITM1, ICAM1, XIAP, CXCL1, ABCC2, ODC1, TCF7L2, PRC1,
ATF3, TFAP2A, MAP2K1, IGF1, CDKN2A, GPX3, APP, CYP1A2, PLAU, BAD, ABCC4, HIF1A, GJA1, STAT1, ATF2, STAT3, NQO1, ATF5, IL2, COL1A1, BTG2, TNFRSF1A, C3, F2R, GSTT1,
TAGLN, TUBA4A, CTH, MTHFD2, BMP4, TPM1, RRM2, FASN, FDFT1, TXNIP, SRXN1, TPI1, COL1A2, GCLC, SPARC, TOP2A, GPX1, RUNX3, TLR4, EIF4EBP1, S100A4, NOS3, HBEGF, MAPK9, CYP1A1,
EGF, HSPA9, CLU, CALR, HSPA5, HRAS, CDC6, UCP1, PDGFRA, E2F1, APAF1, THBS1, ALDH1A1, ATF4, SPP1, BCL2L11, MAP2K2, CASP4, ASNS, BDNF, UCHL1, SQSTM1, MMP1, DCN, ZEB1,
CCNB2, MDK, TAP1, PPP1R15A, APOE, KIF20A, RBBP4, ME1, TYMS, PIK3R1, IGFBP2, EDN1, FASLG, NUPR1, SGK1, GCLM, CKB, ATP2A2, PLTP, G0S2, RGS2, TNFAIP3, ALDOA, PSAP, LCN2,
MAPT, CHEK1, CYP1B1, NRP1, UBE2C, BBC3, NOL3, ABCG2, KRT18, AURKA, EIF2AK3, PMAIP1, CDC25A, DDIT4, MKI67, CCNG1, S100A11, MBP, IL1R2, BIRC2, POR, LIMCH1, CXCL10, CCN2, CCNE2,
SPON1, PHGDH, YWHAE, DNMT1, IRS1, CCN1, ADCY6, MARCKS, PMP22, GAPDH, FHL1, LAMC1, G6PD, PTGS1, MBNL1, SLC7A5, GAP43, DHFR, FABP3, EGR2, SLC3A2, RGS16, IGFBP5, VIM, PRMT1,
KCTD12, TFRC, CDKN3, UNG, KIF23, ISG15, CDC25B, MMP13, IL12B, FADS2, FN1, FBLN1, PLAUR, LDLR, KLF4, TSC22D3, CYP2E1, PKM, MGMT, PRKCB, MAP2, ASS1, EPO, CDC20, GPX2,
ATM, CAV1, MSMO1, FYN, ST13, TGFBR3, LMNA, CREB1, DUSP10, TIMP2, CCL5, CTSD, CBR1, CDKN1C, PLPP3, ERBB4, NR2F2, DNAJB1, INHBA, DKK1, CYP11A1, ARHGDIB, ALB, CDCA8, ARHGDIA,
SAT1, AQP3, FOSB, CDK5, CASP1, MAP3K8, GLDC, CHI3L1, MAP3K6, RBPMS, CTBP2, KLF13, ALCAM, MCM5, SLCO4C1, BLM, CEBPA, MT1A, ALOX5, DUSP4, RORA, CANX, POU5F1, AKAP12, KDR,
CRYAB, SNCA, RRM2B, PLK1, MACF1, CASP2, KLF9, ATP1A1, PER1, GLS, XBP1, TGFBR2, TYMP, KPNA2, MAFF, BNIP3, EPAS1, CTSB, SFN, HGF, PLA2G4A, TANK, LBH, BST2, ELF3,
GLUL, FCGR2B, SCUBE2, CDH1, ACTB, ERCC1, FOXO1, FSHB, CRP, HSPA4, CPT2, TUBB3, GUCY1B1, LHB, TMC5, ANXA2, BSCL2, GAS7, STIP1, DES, ABCC6, ADM, XPC, TFDP1, NOX4,
CITED2, NME1, FABP4, DKK3, MCAM, MMP3, FOXA2, EMP1, HERPUD1, HPGD, DPYD, APOB, TGM2, ACADM, SERPINA3, HMGA2, ANGPT1, NFE2L1, VAT1, GBP1, IL18, SULT1A1, GPX4, HSP90AA1, GEM,
IGFBP4, SLC22A7, PRL, IL23A, HTRA1, NFIA, PRKCD, CP, GPNMB, ITGAM, KRT8, GARS1, MAPK13, FCGR2A, ANXA1, TGFBI, PTK2B, GNAS, FKBP5, ACTC1, TNNI3, TFPI, EPHX1, NPY, INSIG1,
SLC2A4, RBP1, TGFB2, XRCC5, EIF5A, COL6A3, SRI, ECH1, NR4A1, DUSP2, APLP2, MCM10, PRDX2, CD38, MAP2K6, RAF1, PPARGC1A, SOCS3, GADD45G, KLF6, TJP1, ALDH3A1, SLIT2, TOP2B, HSPD1,
RARB, MIF, AREG, ATP5F1B, KRT7, ARL6IP5, SRGN, ACO2, KRT19, DNAJA1, BUB1B, MATN2, ENAH, CES2, OLR1, WNT5A, LAMC2, ESR1, MYH6, ACHE, CDKN2B, LGALS3, SLC23A2, PALLD, PDPK1,
YWHAZ, PDGFRB, VLDLR, CDK4, CEBPD, SLC22A5, CXCL5, CCNG2, TRIB3, SRC, GSTA1, GSTA3, PPP3CA, BRAF, MCM7, EPOR, DST, RAMP1, EIF4A1, HLA-G, RUNX2, POMC, NREP, SLC29A1, SOX2,
CYP2S1, CD34, ABCA5, IFI6, MLLT11, FAM107A, DMD, DHRS3, NTRK2, ITGB1, IFIT2, BECN1, BHLHE40, GSN, MAD2L1, COL18A1, SELL, GPR137B, ATXN1, SESN1, EPHX2, ANKRD1, JUNB, UCP2, CYBA,
CD36, TKT, IFIT1, MYB, BCLAF1, BTG3, ACKR3, TRAF2, CAPG, IL5, PTGDS, TRIM29, SLC16A6, MCM2, FBXO32, GSTA2, MBD1, EHF, TUBB, HLA-E, LMCD1, SRM, TFF3, CXCL12, CFB,
S100A10, SMAD7, GRIA1, KEAP1, ALDH2, EIF2S1, ID1, HMGCR, ILF3, SON, PECAM1, PLCB1, SFRP2, SHH, KYNU, XDH, KLF5, ADAMTS1, EEF1A2, DACT1, CSF3, MT1X, C1S, AKT2, EIF4E,
ZNF552, CYP26B1, CIDEA, FGFR1, F2, ACAA2, VAV3, ATP5F1D, PCOLCE, EFNB1, ALAS1, FLT1, LCK, TNFSF9, SFTPB, SLC20A1, S100P, ADD3, COL3A1, PDIA3, NBL1, SPARCL1, NFATC3, EZR, PPP1R1B,
CTSL, BRCA1, THBD, ACO1, KIT, GATA3, SYNCRIP, EMP2, HDAC4, FNBP1, STAR, ALAS2, MXD1, MAP2K3, AHNAK, NUSAP1, TASOR, FBXL7, EIF3A, GDF10, PDK4, SLC25A36, PPP2R5C, MTOR, ABCA1,
APOD, LOX, DSC2, PSAT1, NPM1, CDKN2C, MSH2, MT3, PRNP, NR1I2, SOCS1, IKBKB, PCK1, LPL, ENO3, PF4, LIG1, NFIB, GLIPR1, HDGFL3, CDK6, DAB2, FABP5, PIM1, CSF3R,
CAPZB, USP3, DCT, BASP1, CDA, MT-CO2, SLC25A1, FADD, ANPEP, ECI1, TTK, AR, DHCR24, SORBS1, GPC1, STAT5B, AGR2, COL4A2, MALT1, SRRM2, CTNND2, SLC2A1, HSPH1, TNC, SERPINA1,
GPT, CD40, TRIM2, EMP3, CHAF1A, MAFB, NIBAN1, NDRG2, RPS27L, SLC1A5, GHR, PRKCE, PPARA, SLC22A2, TENT5C, AGT, TIMP3, SHMT1, RAC2, EIF4G1, PDE4D, ISLR, S100A6, CCNA1, CLDN4,
HSD11B2, SMAD3, MET, SLCO2A1, SMAD2, CD8A, CEP55, ZBTB20, ISYNA1, PELO, BCL11A, SPTBN1, ALOX5AP, ASPM, PTK2, BTG1, HES1, CREM, HMGB2, APEX1, LOXL2, NOCT, SPON2, PDLIM7, GFRA1,
LY6E, ORM1, FOSL1, CAMK2G, MYCN, EIF5, TGFA, TPD52, LAMA3, AIFM1, TERT, OCLN, RGS4, PBK, MSH6, IL13RA2, ARHGEF2, CDC14B, ARL4C, TJP3, CCN4, FTL, IFRD1, CHKA, DNAJB9,
ASPH, ZBTB16, ITPR1, MYOM1, CTSS, VWF, PRDX1, SLC7A11, LGALS1, NAMPT, CD86, BACH1, SOX17, PSD3, ABCB11, GFAP, PDIA4, WEE1, GGT1, MAP1B, LGALS3BP, CD27, AMFR, GANAB, HSPE1,
PLP1, CLTB, SLC19A1, GSTA4, PHLDA1, MAP3K1, SLC1A1, AURKB, RHOB, TSC22D1, UGT1A1, COX6A1, TIPIN, KITLG, XAF1, MYO6, AFP, PROCR, BARD1, NOLC1, SLC16A3, TMEM97, NFKBIB, STC2, TOP1,
MYL4, SPINK5, NRG1, MME, CHEK2, SDF2L1, PAWR, GRIA2, ACTG2, FZD5, ADAMTS5, PRKCI, RRBP1, LAMA2, MT2A, SLC22A8, GJB2, GSTM5, ERBB3, CRABP2, PLAGL1, MTR, FUT4, MAOA, CYP2B6,
HSP90B1, SKP2, PLG, SLC7A8, SLC67A1, ABCB4, TAFA5, TRNP1, LPAR1, FMO5, IL33R, GDNF, TH, FOXO3, CD52, NOP56, CDH3, PTPRG, CKS2, LDHB, ITGAE, MPC2, LHFPL2, CPSF6, IRF1,
NFIL3, GAMT, BMAL1, TFPI2, SLC6A8, TEK, MAP4, SULF1, FLNC, DPYSL3, SLCO3A1, RSRP1, EEF1A1, PER2, SERPINH1, TMEM200A, MFGE8, AKR1B1, SKI, NCKAP1, EFNA5, TM6SF1, MBD4, LAP3, CAPN6,
CDC42, MCM4, CSF1, EVI2A, ADCY7, SET, HPCAL1, RFC3, KIF1B, SERPINE2, RUNX1, SELP, KRAS, CYP17A1, DNAJB4, BRCA2, LRP8, HMOX2, THY1, ALDH1A3, TRAF4, CTTN, MUC1, PLCB4, MYO5A,
SP4, EIF1AX, PPP2R5A, PRRC2C, HMGCS1, SP1, CXCL9, PTGES, HLA-F, PLOD2, ECHS1, LIFR, UNC5B, BIN1, FSCN1, MYH7, HSD11B1, CXCR6, KCNMA1, IKBKG, PHLDA3, PHLDA2, SGCB, KLHL24, KCNE3,
ZCCHC2, SIVA1, RCAN1, PPIB, COL6A2, NET1, SOX11, E2F3, CLDN7, TNFSF11, ADIPOR2, FABP7, SPC25, FGG, CYP7B1, CDC25C, CDCA3, IL15, FCER1G, KRR1, CST8, DBF4, AP2S1, FBLN5, SPSB1,
BTBD3, STMN1, TGFB3, TNFRSF11B, EGR3, SDC2, LPIN1, VCAN, DIABLO, ENC1, ANK3, CLCN3, HOXA5, PIK3R2, RPS6KB1, RARA, RASSF1, C1QB, STOM, SERINC3, DDB2, PIK3R3, IL10RA, DBN1, GINS1,
ENPP2, GOLGA8A, MEF2C, CLEC3B, RAC1, SRSF11, THNSL2, CSPG4, TENM3, STK4, RBM5, DNAJC9, MLLT3, CIDEB, KDM4B, SLC1A2, SPRY1, CHUK, ITGA5, RND3, ZWINT, SLC27A2, NES, RRAS2, PCDH7,
LSP1, BMPR2, FOLR1, TNFRSF1B, COL12A1, DPYSL2, CELF2, RAD23B, PPM1D, STAT2, CRKL, AGPAT2, EML2, GPR176, PKNOX2, PLCXD1, FAM171A1, PIR, ALDH6A1, MGP, NAT1, IL13, GH1, TXN, ACSL1,
DCXR, ANP32A, HPSE, PTGR1, ARG2, FBN1, CTSK, FGF7, GBP2, CYP3A5, MEIS2, LHX2, BMPER, PKIA, ARHGAP26, GALNT3, EIF4EBP2, GRB7, DHCR7, PCSK5, ATP6V1A, DBNDD1, MCM6, MICALL2, RRM1,
NEDD9, CHAC1, ACTG1, CYP2C9, DIO2, SLC22A1, TPD52L1, CDCA5, IHH, PTPN6, EFEMP2, UROD, TUBB4B, KCNB1, FOXA1, NDUFS8, MAGI1, LY6D, MGST1, CCL11, EFNA1, EIF2A, EEF2, ITGB6, CDH11,
OLFML3, INSR, AK1, CALD1, RPS6KA1, SORT1, ANGPT2, FBP1, ANXA4, UGCG, EFHD2, HLA-C, SEC31A, SYNGR1, MLEC, CARD10, LRBA, CAVIN1, TNFRSF12A, CYB5A, FMO1, RGS13, PAQR8, CHRDL1, DYM,
CTSH, PTGIS, LMNB1, MELK, ATP1A2, ITGB2, GCH1, HMGB1, UHRF1, FADS1, BNIP3L, CENPF, ARC, ADAM10, TK1, TCF12, SLIT3, LGALS7, ADAMTS9, CD177, ADIRF, FDXR, TMEM243, GRB10, IDH3A,
PODXL, RXRG, SOX9, LDB2, U2AF1, IL13RA1, NR2F1, TOB1, SERPINB1, TUBA1A, NCOA7, FANCC, TAT, HSD17B2, PARD3, NMT2, ACVR2B, EIF3C, VEGFC, PDIA6, PRICKLE1, CD9, SMPDL3A, KLF12, CXCL16,
PRKCA, NCF1, CD55, AHCY, LUM, CD68, ABCC5, PIK3CD, CBS, CPS1, SULT2A1, CYP2C8, HSPA2, SQLE, AVP, MOK, PRUNE2, EPHA2, UBL3, MT1E, WARS1, COL5A2, SNAI2, GAK, POLA1,
WIPI1, CSRP1, SRSF1, PLVAP, GATA2, CASZ1, LEP, ENO1, NECTIN3, SLC47A1, DFFA, FGF8, MYL1, UBE2I, MX1, APCS, MYH11, ARAF, IL12A, CCL7, COL4A1, PDGFA, RARG, ELN, MALAT1,
OSMR, PTPRC, IGFBP1, TGFBR1, CLDN1, TRIM38, ATP10D, ABCA3, MED14, HIVEP3, EDNRA, SOS1, ESM1, GSTM3, GRN, FGFR3, SLC30A1, JAG1, MCM3, ALDH1B1, MAPKAPK2, ASAH1, TGM1, CD69, HAS2,
POSTN, TUBB2A, BUB1, NCF2, GUSB, FUBP1, PLA2G12A, CYLD, SLC16A7, TNFRSF11A, NR1I3, GSTZ1, SCD5, UGT1A6, IL3, IL7R, SLC25A4, UBA1, TMEFF2, FHDC1, SIPA1L3, UBE2S, RO60, AIF1L, HLA-DRA,
COMMD3, WDR72, LTF, HIPK2, PNP, AXL, NHERF1, KRT17, NFAT5, TPX2, JAK1, SCARB1, RDH11, RRAS, PKP2, CD274, DTYMK, ETFDH, CYP2D6, FGF1, FST, FAM234B, RPRD2, DENND2B, SDCCAG8,
TEAD1, OBSL1, GNG4, ZKSCAN1, TNFSF13B, NID2, EFHD1, GRINA, KCNK1, GULP1, ACE, TRIB2, OXCT1, PSIP1, RHOQ, PTPRO, CYC1, TYROBP, SMAD4, TNFRSF9, SGCE, PMEL, NPPA, XRCC6, PPAT,
RGCC, CREG1, RORC, ATP5IF1, SVIL, SLC5A6, PPP1CA, ATP7A, ACACB, LYN, HK1, GPD2, CENPE, ACOT2, BEX1, NTN4, HCLS1, OAZ2, ITM2A, PPP1R9A, C3AR1, TNFRSF10A, ANXA3, CSF1R, SPTAN1,
GART, FZD1, LAMP3, COTL1, PPBP, RHOA, AKR1C1, NR1D2, SLCO2B1, DGAT1, DBP, BIK, CEACAM1, ID3, TOR1A, NRIP3, OS9, NKTR, ECHDC1, NUAK1, NPHP4, FYB1, B4GALT6, PLK2, PSMB6,
CXCR1, RHOU, MAP2K5, GZMA, SOAT1, CYBB, AOAH, NOC2L, UPP1, ARHGAP8, LEF1, ACACA, HSPA4L, CDO1, TSHB, ACSL4, DUSP6, LRAT, GNA13, CBL, PSMC3IP, DUSP8, GLIPR2, SCAF11, GABRP,
KPNA1, INTS15, FABP1, TLR2, CMYA5, GAD1, ADIPOQ, FAM162B, AQP4, DNAJC3, PDHB, CACNA2D1, EIF3B, MAP4K4, CDK7, STK39, NFIC, HBB, CKM, RIPPLY3, PURG, HLA-DPA1, ACTN2, SMARCC1, PLLP,
BRWD1, SMYD3, TCF21, BMP2K, SP100, TK2, CRH, LFNG, NR2C1, MFAP2, CIITA, RERG, KAT6B, HLA-B, NFKBIE, CDCA7, NPY1R, QSOX1, PBX1, EIF1, TM4SF1, IFITM3, HAO2, NT5E, RACGAP1,
IRF7, PROM1, ANGPTL4, NRIP1, RAD51AP1, LBP, NFKBIZ, E2F8, KIF22, IFNA1, ACTN1, FLNB, KAT2B, ANP32B, AUTS2, EPSTI1, DNASE1, RGL1, MUC4, NAV3, PCOLCE2, NEBL, PRDX6, ADRB2, ITGA6,
RBP4, IGFBP6, AOX1, ACOT1, FDPS, ITGAX, SLC13A3, ISG20L2, APOBEC3C, PRDM8, KLRD1, TMPRSS4, BNC1, SLC38A2, BMP7, ACP5, GATA4, THRA, SLA, GGPS1, TRIM22, PURA, RFTN1, PNISR, MED13L,
MEG3, MFSD2A, MARS1, TSPAN4, AHCYL1, ITIH5, JCHAIN, PDLIM4, GIPC1, TP53I3, NBN, RAD51C, PSMA5, GPAT3, HNRNPH1, MRC1, GRPEL1, BSG, KPNB1, RETSAT, ZFP36, GOT1, CD74, CYP19A1, NFKB2,
PRKDC, HMMR, TCF4, NCOR1, CFL1, PROC, SLC1A3, COX5A, HMBS, SIRPA, CDH13, PRKACB, H3-4, TP53INP1, SFTPC, FANCD2, CNN1, PPP1R10, EIF4A2, IFI35, RGS17, PTPRZ1, CREB5, LZTFL1, NEAT1,
SNRPB, SLC35D1, SATB1, IDI1, VDR, LY75, CRYBG2, POLR3D, PRDM16, ARHGAP15, EPCAM, DGAT2, SDC4, TNNT2, MMP14, SLC2A3, HDAC2, BAMBI, PIGA, IRF9, GAS1, RELB, KIF2C, SELE, SLC16A1,
WIF1, SYNPO, ZFPM1, PCP4, PRP4K, MMP16, CRIM1, PLXNB2, OAS2, CLIP4, HMGCS2, PGD, PSMB2, ROCK2, SLC4A4, ACOX2, AS3MT, CSRP3, IVNS1ABP, TUBB2B, BCL6, PRKCZ, ACVR1B, LRRC1, RAN,
NGF, RAD50, MCOLN3, PCK2, ESRP2, CCDC88C, RGMB, QPCT, AIF1, PLD3, PPIF, RAD54B, KIF3A, FUS, CIDEC, PAFAH1B1, FGF12, SDHC, NPTX2, TBC1D4, FOXJ1, TNFAIP8, DRAM1, IER5, E2F2,
GINS2, FMO2, DUSP3, TIA1, HAT1, BMP2, XRCC1, NTF3, SPHK1, PTGER4, ECPAS, TFF1, RGS5, OGT, PLSCR1, CCL22, PA2G4, AKR1C2, PTPN13, COL14A1, FAM111A, AMIGO2, CSF2RA, PIK3R5, POLR1B,
PDLIM3, NFE2L3, CNTN1, ZC3HAV1, THRB, TMPO, TST, PLCG1, USP2, ALDOC, HAND2, MTUS1, ISL1, PLK4, NQO2, SORCS2, ACOD1, KLHL9, HUWE1, PEX7, HMCN1, KCNG1, LEPR, IL11, SERPINC1,
GAS6, TUBA1C, AARS1, EBF1, RPA3, DDX6, PRDM2, BCAT2, PLPP2, PDLIM5, FGD4, TGOLN2, RHOBTB3, RTKN, GPM6A, NNAT, TAF9B, PDXK, SFRP1, MT1G, NPR3, MYO1B, SHCBP1, TNS1, PON1,
BCL2A1, CREBBP, CPT1A, DCLK1, NINJ1, ISG20, PAICS, CYP2C19, JUND, IRS2, EPB41L2, TAP2, PITPNC1, HLA-A, EXT1, HOOK1, PSMD8, HS3ST1, ALDH1L2, FER, LARP4B, RAB25, ANKHD1, NPNT, TFF2,
SELENOM, AKR1B10, ABCC11, MUCL1, SESN2, IGF2R, ROCK1, TCP1, MYH10, ELOVL5, ADA2, DAPK1, IL6ST, GJB1, HADH, ARL4D, DHRS9, PRDM1, PMVK, POLQ, CAPNS1, MCF2L, UCK2, CDC42BPA, MAPK7,
NCOA3, PEBP1, STC1, NRAS, HHEX, ERN1, S100B, VDAC1, FOXF2, KIFC2, SLC13A4, PUM1, COL22A1, TMEM86A, MAP4K5, PRPF18, EFS, KLHL28, MDFIC, RCHY1, SCCPDH, SIN3A, PTCH1, PSMB9, PSMB4,
ARG1, CAMK2B, RSAD2, SMOX, NCAPG, BDKRB1, NDC80, GNB2, TRAF3, DDR2, AKR1C3, CUL3, BBX, MT-CO1, RUNX1T1, PDCD4, BAG3, GALM, TRAF5, HMGN3, BCHE, MYD88, OGN, MAPRE1, PTPRE,
PTP4A1, MYOF, ST3GAL6, GABRA1, LDHA, HSD17B4, SLC5A5, MAP3K5, DPP4, ADAM17, ACADVL, SERPINF1, SLC39A8, HNRNPR, DLL1, HHIP, PGM3, PFN1, ASCL1, FNDC3B, S100A1, NUDT4, TEF, ARHGEF3, PAK2,
CYP39A1, ENO2, ATP1B1, CA2, SYT7, PHF3, ABCA7, OGFR, CPXM1, DDX60, H3-3A, IFI16, FRAS1, RBM47, DOK2, STAT6, MAP2K4, BIRC7, ADH1A, SLC6A6, MVP, SMIM11, MLANA, MGAT4A, ITGA2,
RND1, NAP1L1, TYRO3, ARID5B, ZFP36L1, IFITM2, S100G, ITGA1, FKBP1B, CD53, EEF1D, SMAD6, F13A1, AGPAT3, RARRES2, PLXNA2, COX17, DLK1, HJURP, SRD5A1, BCL3, H1-2, HBP1, MGST2, BMP6,
HOMER1, NUCLEOLIN, CXCL14, S1PR1, SLC11A2, IFNGR1, RAPGEF5, KRT6A, OSBPL10, POLE4, DNAJA3, LILRB3, VEZF1, MIA, PRR16, ADRB1, ST6GALNAC5, MEST, CD151, NAV2, CMPK2, WWTR1, KNG1, NR5A2, TXN2,
COL6A1, F2RL1, MAPK10, ERP29, PML, SLPI, THRSP, PDGFC, LTBR, C1R, GNG11, RABGAP1L, MTHFD1L, TRIM16, SYNJ2, TLR7, PPM1A, ELOVL3, PSMB5, CEBPG, XPA, BCAT1, RTN4, TRAF3IP3, BAALC,
NEFL, EPB41L3, FAM149A, VARS2, IMPDH1, DCLRE1C, RASSF3, CDC73, RAB1A, RBM17, CD2, SOCS6, SLC2A6, VPS13D, ATP6V0D1, FTH1, NPPB, EHHADH, CYFIP2, ADARB1, H4C3, PRKD3, DAPK3, CST6, CSF2RB,
DDX5, SLC19A2, PLCE1, ATP2A1, HEPH, RPS6KA2, ARHGEF7, CD48, CGREF1, PPP1CB, BLNK, HDAC1, HPRT1, MAGEA6, UBD, GPD1, TRIB1, CCR1, VASP, SLC35F2, CEP170, NTNG1, MSRB3, RHOJ, FGF4,
SPRR1B, CD5, DMTF1, CCR2, TMEM47, ELOVL6, PPA1, LRATD2, SLC25A29, HOXB6, RYR3, NUTF2, VGF, INMT, SLC13A2, ABHD2, LRRFIP1, IL17RB, TACSTD2, FHL2, EGLN3, REL, ECT2, ATP2B1, SELENOP,
APOA4, IGF2, ITGAV, VNN1, ETS2, DUT, CIRBP, ALDH3B2, SMG6, CDC34, FANCG, HSD17B11, RIOK3, PLAAT3, SDK1, PERP, RPL27A, CDKN2D, BMF, STK17B, ARF1, HDAC9, PUS3, LILRB4, MXRA7,
FGFR1OP2, CLEC4D, STK38L, TCEA2, HSPB2, PDE8A, FAT4, AGFG1, MCOLN2, BATF, CYP2U1, PDZD2, QKI, PLEK, KBTBD11, PTPRU, RANBP2, TSPAN2, PES1, KRT80, SP110, FEN1, CXCR2, NEK2, GSTM4,
ESR2, B2M, RASA1, LGMN, TUBA1B, RPL7, IFI44, HDAC5, TM7SF2, FUT8, ENG, LGALS8, CA12, COL8A1, NF1, FIGNL1, COL7A1, GLI2, DDX17, BAZ1A, SDC1, SLC6A2, TBX3, SLC2A5, FGA,
SLC10A1, TSPAN13, HS6ST2, ITM2C, NXN, CCDC86, MPG, UBE2A, ALPK2, TMTC1, RNF213, ANKRA2, SND1, PLA2G7, H6PD, FANCI, SLC31A1, NASP, UGT2B17, MXI1, AGRN, ETS1, GPRC5A, LRG1, MEF2A,
ZEB2, CD40LG, DDIT4L, ARPC1B, ACTA1, ST3GAL5, RPSA, PTH1R, SLC40A1, LPAR2, THEMIS2, STAT5A, CSTB, MARVELD3, NRF1, PRKAR2B, PCSK6, LY96, MKNK2, CH25H, KRT14, FZD7, OGA, IFI27, MAP3K7,
CRIP1, CRIP2, TPM2, CCL8, UQCRC1, GZMB, SLCO4A1, ATP2B4, POU2F1, MAP1LC3B, PHACTR2, FANCL, FOXM1, BUB3, KLF2, REST, METRN, SYTL2, IL18R1, EVI5, MAGED1, USF2, CERT1, RNF144B, DCAF8,
GNA11, CELSR1, ATF7IP, PGK1, SLC5A3, CCNC, CHPT1, IL6R, H2BC21, IRAK2, NAB2, IFNGR2, CFD, GATM, DBI, ADA, CNR1, TXLNGY, F10, GLRX, SLC12A2, GCNT1, RTN1, NID1, IGSF6,
INHA, MECOM, CLPX, MMP8, FGF10, APLP1, HRK, DDOST, WLS, CLEC11A, RAP2B, TREX1, SNRPA1, SEMA6D, BCAR3, ISOC1, TIMM13, HEY1, PLEKHA2, SNU13, LCTL, NR6A1, AQP1, DZIP1, UPK1B,
H2BC12L, PAMR1, AQP9, UBC, LITAF, SOX4, CST3, AZIN1, YWHAQ, H19, FZD2, PYCARD, HSPB8, PDSS1, MEIS1, FLRT3, CLIC5, CMTM6, KANK1, MYL6, CEP57, GFI1, EHD2, DNAJC5, PRKAG2,
NKX2-1, SEMA4D, RAD17, RGS3, SLC22A6, CTSC, PRDX5, GAL, CHORDC1, CST7, POLL, TBKBP1, TSPAN14, CEL, AHSP, VKORC1, THSD4, PTPRD, GLA, BGN, CITED4, SSRP1, KLK6, TRERF1, BDH1,
PPP1R3D, CD37, HOXB7, LGALS4, HAUS3, FOXQ1, BBS4, TBL1X, PGLYRP1, SLC2A2, FMOD, SCEL, DAAM1, MFHAS1, PTPRS, MLPH, IDS, TSPAN5, ADORA1, PDK2, SPDL1, HOXA1, PLS3, IVL, TXNRD2,
TPT1, NR0B2, HK2, BDKRB2, MR1, BEX2, SCHIP1, RGS8, PRTN3, RNF128, WDR4, HNRNPD, TCEA3, TOB2, ATP5ME, IL32, NFE2, INTS6, BORA, LGALS9, MATK, ATP8A1, GPR155, NECTIN2, DEDD,
TREM2, CUL4A, COL4A3, ICA1, ACP1, SH2B3, NDUFV1, UGDH, CAPN2, MB, BCL2L2, MYLIP, SAA3P, ATP8B1, MX2, PNRC1, SELENOW, RAB31, OSGEP, HOXA7, KLHDC8A, PTHLH, BPIFA1, DLG3, TPM3,
UBE2V1, CPT1B, ZRANB1, TMEM59L, HAL, MMS19, ZNF692, H3-3B, DNAJB6, MTCH2, EOMES, RAB27A, TMTC2, ITGB7, FAM20C, HSPB7, EPN2, WNT3A, SIX1, GJA5, TLE1, SERTAD2, TNFRSF14, RPS6, DUSP5,
COL2A1, FKBP11, KIFC1, GLO1, IGFBP7, SLC7A2, PPL, PDE4DIP, TNFAIP2, BHMT

Gene set: Skin Diseases
Link: http://ctdbase.org/detail.go?type=disease&acc=MESH:D012871
